plm
Homo sapiens, Harmonizome dataset GeneRIF Biological Term Annotations

Set type: biological term
Association: gene-biological term associations from literature-supported statements describing functions of genes
Measurement: association by literature curation

Genes (8):
- ATP1A1 (ATPase Na+/K+ transporting subunit alpha 1)
- ATP1A2 (ATPase Na+/K+ transporting subunit alpha 2)
- FXYD1 (FXYD domain containing ion transport regulator 1)
- ITGAM (integrin subunit alpha M)
- ITGB2 (integrin subunit beta 2)
- PLAU (plasminogen activator, urokinase)
- PLG (plasminogen)
- SLC8A1 (solute carrier family 8 member A1)
